Organism: Homo sapiens
Source: ChEA3 tissue library, skin
Content: genes co-expressed with the factor in samples of this tissue

Co-expressed genes (300):
COL9A3, CH17-38B12.4, RP11-598D12.4, OR8A1, CTD-2134P3.2, RP11-244B22.7, RP11-25D10.2, RP11-1E11.1, UROC1, ADIG, FAM27E2, RP11-495P10.4, VN1R5, SLC6A18, RP11-118M12.2, RESP18, MTND1P5, GUCY2GP, RP11-109E12.4, AP000567.27, OR51A9P, RP11-640A1.4, HLA-S, SNAPC5P1, SIGLEC21P,
IGHVIII-20-2, RP11-505P4.5, AC005178.1, RP11-955H22.4, AC103564.6, OR52I1, MTND5P4, OR4A2P, RBMXL2, CHMP1AP1, CLUHP8, DEFB113, CTD-2027G2.1, ADAM24P, RP11-539D10.2, TEKTL1, RP11-776A13.2, OR10AD1, RP11-44N17.2, OR2B8, RP11-698E18.1, RP11-503I22.2, RP11-690C23.5, FTH1P27, DUX4L33,
SERPINA2, OR5AC4P, RP11-179D22.1, DUX4L17, SLC26A1, OR4H12P, OR5AC1, TM4SF5, KRT8P46, PTCHD3P2, WIZP1, CICP18, HMGB3P13, SPATA31D2P, RP11-22B23.1, SLC9B1P4, OR2T2, CEACAM16, RP11-242C24.3, RP11-536C10.19, FSCB, SNX18P24, RP11-497H16.5, SORCS1, CICP19,
RP13-726E6.2, SNX18P2, SLC25A24P1, SAGE1, ENO1P2, TBXT, RP11-30H9.1, FIGLA, CYP11B1, AC087499.5, FOXR2, ALLC, CTD-2501O3.2, C20orf202, FAM90A8, ACTL7B, OR51C4P, AC087499.7, RP11-77B22.1, IGFALS, RBPJL, SERPINA3, POLR3KP2, RP13-395E19.4, RP11-613H2.1,
RP11-1415C14.3, GNAT3, ITGB3, NAA11, EIF4BP4, PPFIBP1, TARDBPP1, RP11-167P23.4, RPS7P2, KCNV2, CLUHP10, RP11-74K11.1, VENTXP3, SPATA31A6, RP11-757O6.4, OR7E87P, RARRES2P11, GPR31, OR4A10P, RP11-719L21.1, MARK2P15, SLC22A24, GPR151, CH507-254M2.5, AC012512.1,
SLC7A15P, SPATA31D3, RP11-182E14.1, PCDHA3, TPTE, RP11-262H14.5, AC092568.1, OR6C68, BTNL3, TEKT5, RGS21, AACSP1, CYCSP6, DUX4L19, PMPCAP1, GAB4, CORO7-PAM16, OR8G1, RP11-807E13.3, THAP12P8, DMRTC1B, PES1P1, FAM177A1P1, RP11-419C19.1, C10orf90,
MYH13, MELTF, CCT8L1P, CROCC, NF1P6, RAC1P9, HERC2P2, LMX1A, GAPDHP52, C20orf204, RP11-62G11.1, RPS3AP35, RP11-460B17.1, OR7E108P, GOLGA8A, IL27, COL6A4P2, PLXNB3, ZNF697, RP11-61G24.1, MTND5P8, CR848007.5, FAM30C, AVPR1B, GAD2,
SGCA, NBPF5P, PCDHA8, MTND1P6, RP11-554D14.4, RP4-810F7.1, TSEN15P3, AC073091.2, DUXAP9, NTN3, DEFB106A, AC023347.2, ELOCP30, ACTR3BP6, OR7A3P, LUZP4, ALK, PNLIPRP2, RP11-601H16.1, SRSF1P1, RP5-967N21.2, CHD6, RP1-127L4.10, TEX101, FAM186B,
RP13-146A14.1, RP11-419C19.3, GOLGA2P11, OR10T2, UBE2DNL, MCF2L, RP4-551E13.2, PGBP, RP11-111G20.3, MTND1P26, AC010141.4, KB-226F1.5, OR10D3, MYH4, SUCLA2P2, AC097499.2, CTB-60E11.12, OPTC, SLC26A2, RP11-98P2.1, PABPC1P13, CTD-2269E23.2, CCR12P, RP11-810P12.6, RP13-177J6.3,
KRT18P50, SNRPGP1, RP4-657M3.2, RP11-164N20.2, FTLP18, OR4A41P, CICP16, MTND2P3, RTEL1P1, FLYWCH1P1, RP11-97F8.1, RP1-90J4.2, RPL12P45, OR5K4, AC009969.1, RP11-323I14__A.1, ZNF608, PLA2G12AP2, OR8G2P, RP11-434D2.8, HMGB3P32, CTD-2151A2.3, RP11-12D5.2, FAT1P1, RP11-359P18.8,
RP11-338C15.2, FRG2GP, RP11-137P24.5, FECHP1, BMP15, MTND5P40, RP11-432M8.11, ERBB3, HERC2, GXYLT1P2, RP11-281P11.1, RP11-42L13.3, RP11-299H22.3, OR52P2P, SDR42E1P5, OR1G1, NLRP2B, RP11-583F24.4, OR1B1, OR3A3, RPL7P3, OR52B1P, RP11-467M13.3, AC152010.1, GSTA6P,
ADAM21P1, RP11-335E8.1, OR9I3P, RP11-691F15.1, CH17-13I23.2, PGLYRP2, OR10R2, CTD-2269E23.3, CICP3, AC127383.1, DEFB126, RP11-585F1.8, GXYLT1P6, AC000374.1, PCDHA7, OR7E116P, EIF3FP1, C16orf90, VN1R6P, CCDC42, RPL32P14, OR51I1, CEACAMP4, TULP3P1, RP11-131M6.1

Transcription factor: ZNF648 (zinc finger protein 648)
